DNAJB9
Homo sapiens, Enrichr library BioPlex 2017

Set type: proteins that physically interact with the named protein or belong to its complex
Resource: http://bioplex.hms.harvard.edu/

Genes (28):
GRIA3 ST8SIA3 GABRD MANSC1 COLEC10 BRINP3 APP OGFOD3 CLEC18A TNFSF11 SGCD P2RX5 EGFL8 LRRC4C PTPRK LYZL1 TIMCC TMED6 PLXDC2 ZACN PLAUR LYZL2 CHST6 PROZ TRHDE
FGF3 OLFM2 SCARA3
